GO term: positive regulation of protein oligomerization
Species: Canis lupus familiaris
Database: Gene Ontology annotations
Description: Any process that activates or increases the frequency, rate or extent of protein oligomerization.
Identifier: GO:0032461
Synonyms: up regulation of protein oligomerization; up-regulation of protein oligomerization; upregulation of protein oligomerization
Parent terms: is a positive regulation of protein-containing complex assembly; is a regulation of protein oligomerization
Regulates: positively regulates protein complex oligomerization
Aspect: biological process
Evidence codes: IEA electronic annotation

Genes annotated directly (3):
- TRIM65 (tripartite motif containing 65): involved in, IEA
- HDAC6 (histone deacetylase 6): involved in, IEA
- ISG15 (ISG15 ubiquitin like modifier): involved in, IEA
